Organism: Mus musculus
Source: Alliance of Genome Resources curated wild-type expression
Aspect: anatomical structure

Genes expressed here (3):
- Dcx (doublecortin): (TS21, knock-in reporter) PMID:21162077
- Robo1 (roundabout guidance receptor 1): (TS21, RNA in situ) PMID:33347679
- Scx (scleraxis scleraxis bHLH transcription factor): (TS21, RNA in situ) PMID:29453333

Structure: hand joint primordium
Identifier: EMAPA:38063
Parent terms: is a forelimb joint primordium; part of hand mesenchyme
